Organism: Homo sapiens
Source: Human Protein Atlas (part 2 of 2)

Genes, continued:
- PABPC1: (potential, p 6.33e-4)
- RRM2: (validated, p 1.47e-8)
- SPC25: (validated, p 8.88e-11)
- APAF1 (apoptotic peptidase activating factor 1): (potential, p 8.94e-4)
- PPM1G: (validated, p 6.08e-9)
- PPP2CA: (potential, p 5.47e-4)
- NPM3: (potential, p 8.50e-5)
- NLE1: (validated, p 3.28e-6)
- TIPIN: (validated, p 1.58e-7)
- PARP16: (potential, p 1.39e-4)
- SIVA1: (potential, p 2.25e-4)
- DPY30: (validated, p 1.82e-5)
- RPS16: (potential, p 1.70e-5)
- CENPE: (potential, p 4.10e-5)
- CDC42EP2: (validated, p 4.74e-5)
- REG4: (potential, p 7.11e-5)
- ZNHIT3: (potential, p 1.14e-4)
- SDF4 (stromal cell derived factor 4): (potential, p 3.81e-5)
- HP1BP3: (validated, p 7.47e-4)
- TIMCC: (validated, p 1.58e-7)
- AVEN: (potential, p 3.45e-5)
- UTP20: (validated, p 3.84e-4)
- UBE2D2: (validated, p 5.17e-4)
- TMEM14C: (validated, p 1.93e-4)
- LMAN1: (potential, p 1.00e-4)
- MRPL14: (potential, p 2.42e-4)
- TTC27: (validated, p 7.01e-4)
- PSRC1: (validated, p 2.43e-4)
- RSL24D1: (potential, p 5.58e-5)
- MTCH1: (validated, p 2.76e-5)
- TAF15: (potential, p 4.86e-4)
- SLFN13: (potential, p 6.49e-5)
- GTPBP3: (validated, p 6.78e-4)
- IGF2BP1: (potential, p 6.16e-5)
- PHF19: (validated, p 3.45e-6)
- CCT6A: (validated, p 1.40e-8)
- CCT3: (validated, p 3.09e-4)
- CKS2: (validated, p 4.78e-7)
- NGRN: (potential, p 4.27e-7)
- MRPL10: (validated, p 8.02e-7)
- TMEM109: (potential, p 6.20e-4)
- MZT1: (validated, p 1.14e-6)
- KIF23: (validated, p 6.19e-7)
- MED30: (potential, p 7.26e-4)
- LMNB2: (validated, p 3.94e-4)
- RPS3: (potential, p 2.17e-6)
- CNOT10: (validated, p 7.43e-4)
- CCNF: (validated, p 4.82e-5)
- KDM1A: (validated, p 2.06e-5)
- DDX54 (DEAD-box helicase 54): (validated, p 2.92e-5)
- UTP6: (validated, p 4.05e-5)
- PNPT1: (potential, p 2.00e-5)
- EFNA3: (validated, p 1.83e-5)
- GAGE2A: (validated, p 5.66e-4)
- CALU: (validated, p 9.52e-5)
- TRMT61B: (validated, p 2.43e-4)
- TMEM115: (validated, p 2.05e-6)
- NSDHL: (validated, p 4.15e-4)
- TYMS (thymidylate synthetase): (validated, p 9.99e-7)
- ORC6: (validated, p 7.03e-6)
- ROMO1: (potential, p 2.83e-8)
- POLA1: (potential, p 8.21e-4)
- TUSC2: (validated, p 2.53e-4)
- MED4: (potential, p 2.86e-4)
- NUTF2: (validated, p 4.97e-4)
- LSM14B: (validated, p 7.99e-4)
- NME2: (validated, p 3.29e-5)
- KHDRBS3: (potential, p 1.37e-4)
- SRSF9: (validated, p 1.25e-5)
- GART: (potential, p 4.32e-4)
- DYM: (potential, p 3.46e-4)
- MTA3: (validated, p 1.56e-4)
- FXR1: (validated, p 3.53e-4)
- CMC1: (potential, p 5.23e-5)
- GPD1L: (potential, p 2.90e-4)
- TFDP1: (validated, p 1.14e-4)
- SMPD2: (validated, p 1.70e-4)
- BOLA3: (validated, p 5.94e-10)
- EIF4E2: (validated, p 5.07e-4)
- IMP4: (potential, p 7.17e-6)
- DSC2: (potential, p 3.82e-4)
- ERP29: (validated, p 9.44e-5)
- HPRT1: (potential, p 1.40e-5)
- SUPT16H: (potential, p 6.10e-4)
- HSBP1L1: (validated, p 2.62e-4)
- SMARCA4: (validated, p 2.19e-5)
- ILKAP: (validated, p 6.13e-4)
- COX7A2: (potential, p 8.23e-6)
- HAT1: (validated, p 1.26e-6)
- COPS6: (validated, p 3.05e-7)
- AACS: (validated, p 4.14e-4)
- MRPL11 (mitochondrial ribosomal protein L11): (validated, p 2.02e-5)
- EMG1: (validated, p 3.18e-5)
- NRBP1: (validated, p 1.96e-4)
- RPA1: (validated, p 9.50e-4)
- OIP5: (validated, p 2.38e-8)
- CHCHD2: (validated, p 1.92e-9)
- ACSL3: (validated, p 9.71e-4)
- MRPS9: (validated, p 1.20e-4)
- NDUFAF2: (validated, p 6.25e-5)
- WBP1: (potential, p 6.19e-4)
- RFC2: (validated, p 5.20e-5)
- TFF2: (validated, p 6.49e-6)
- EIF1B: (validated, p 1.69e-4)
- SMARCC1: (validated, p 1.90e-5)
- B4GALT2: (validated, p 7.07e-4)
- POLDIP2: (potential, p 1.74e-4)
- ANP32B: (validated, p 1.11e-6)
- CLSPN: (potential, p 1.89e-7)
- TMEM41A: (validated, p 4.74e-4)
- TBL2: (potential, p 1.72e-4)
- RAB1A: (potential, p 6.61e-5)
- CDC6: (validated, p 6.25e-9)
- PELO: (potential, p 7.75e-4)
- AFG2B: (validated, p 2.48e-4)
- LCMT1: (potential, p 3.06e-4)
- CANT1: (validated, p 1.53e-5)
- MAFG: (validated, p 3.60e-4)
- SNRPB: (validated, p 1.30e-8)
- SPC24: (validated, p 2.57e-5)
- SHMT2: (potential, p 1.45e-4)
- IPO4: (validated, p 1.60e-4)
- CCDC88A: (validated, p 4.05e-4)
- PRELID1: (validated, p 7.70e-6)
- RFC3: (potential, p 5.97e-5)
- RNASEH2A: (validated, p 2.52e-7)
- HAUS2: (potential, p 3.06e-5)
- SET: (validated, p 3.85e-6)
- TOMM6: (validated, p 5.38e-7)
- CCNA2: (validated, p 1.34e-6)
- MRPL18: (validated, p 4.19e-5)
- SMARCB1: (potential, p 2.07e-4)
- PSPH: (validated, p 1.65e-5)
- CHMP6: (potential, p 3.17e-4)
- MARCKSL1: (validated, p 7.27e-6)
- PRKCZ: (potential, p 6.15e-4)
- CD320: (validated, p 2.73e-5)
- TBL1XR1: (potential, p 2.34e-4)
- IPO5: (potential, p 4.06e-6)
- PSMC5: (validated, p 4.97e-4)
- SRSF2: (validated, p 2.35e-4)
- RPS5: (validated, p 5.82e-10)
- SMC2: (potential, p 4.22e-4)
- DBI: (potential, p 4.00e-5)
- PSMB1: (potential, p 1.02e-4)
- SLBP: (validated, p 3.88e-5)
- USP14: (validated, p 1.61e-5)
- AP2M1: (validated, p 9.34e-5)
- LSM4: (validated, p 3.11e-11)
- KPNA2 (karyopherin subunit alpha 2): (validated, p 8.25e-8)
- SNRPC (small nuclear ribonucleoprotein polypeptide C): (validated, p 7.91e-5)
- RPS10: (potential, p 1.92e-5)
- ISY1: (validated, p 2.41e-5)
- RPL18: (validated, p 1.41e-5)
- MLST8: (validated, p 3.05e-4)
- RPP21 (ribonuclease P subunit p21): (potential, p 7.29e-4)
- BAIAP2L2: (potential, p 1.37e-4)
- PPP1CC: (validated, p 5.30e-7)
- CBX1: (validated, p 2.03e-4)
- MCM7: (validated, p 1.47e-6)
- CAMK1: (potential, p 2.20e-7)
- MRPL42: (validated, p 3.13e-4)
- SUPT3H (SPT3 homolog, SAGA and STAGA complex component): (validated, p 1.20e-4)
- EZH2: (validated, p 2.43e-5)
- GMPS: (validated, p 3.44e-5)
- CTDSP2: (potential, p 3.55e-4)
- CMTM7: (validated, p 2.90e-4)
- RPS13: (validated, p 7.44e-4)
- ANKRD40: (potential, p 5.39e-4)
- RPS21: (validated, p 1.28e-6)
- PDCD5: (validated, p 3.03e-5)
- GFM1: (potential, p 5.08e-4)
- ZC3HC1: (validated, p 9.28e-4)
- CLN6: (potential, p 1.86e-6)
- ACP1: (validated, p 9.50e-6)
- BZW2: (validated, p 4.52e-5)
- RCN2: (validated, p 5.25e-6)
- HSPD1: (validated, p 1.24e-6)
- MCM5: (validated, p 4.47e-7)
- NCAPG2: (validated, p 6.71e-6)
- PABPC4: (validated, p 3.16e-4)
- LYRM4: (validated, p 2.71e-4)
- SMYD5: (validated, p 9.30e-6)
- PM20D2: (potential, p 8.29e-5)
- GNB1: (validated, p 1.16e-4)
- NOP58: (validated, p 2.23e-4)
- BTBD2: (validated, p 3.93e-4)
- SEPHS1: (validated, p 9.40e-8)
- AXIN1: (validated, p 4.18e-4)
- RAB3IL1: (validated, p 1.73e-4)
- HSPA14: (validated, p 7.19e-4)
- ATRIP: (potential, p 7.15e-5)
- RBX1: (validated, p 2.18e-6)
- FAM50A: (validated, p 1.37e-4)
- TMEM42: (potential, p 2.52e-4)
- RUVBL1: (validated, p 5.43e-4)
- TRIP13: (validated, p 3.29e-9)
- RPL21: (validated, p 1.16e-4)
- SLC35H1: (validated, p 2.66e-4)
- RPL6: (validated, p 4.66e-7)
- MMD: (validated, p 2.47e-5)
- AHSA1: (validated, p 8.44e-4)
- COPZ1: (validated, p 3.85e-7)
- MRPL4: (potential, p 1.70e-4)
- GGCT: (validated, p 1.44e-9)
- TRIM47: (potential, p 2.60e-4)
- DENR: (validated, p 6.83e-4)
- APOBEC3B: (potential, p 1.16e-5)
- ZCRB1: (validated, p 8.00e-5)
- USP27X: (validated, p 8.11e-4)
- EXOSC6: (potential, p 4.42e-4)
- KIF4A: (validated, p 1.01e-10)
- LPCAT1: (validated, p 5.47e-6)
- RP9: (validated, p 3.32e-4)
- HMGB2 (high mobility group box 2): (validated, p 7.88e-5)
- TKT: (validated, p 1.38e-5)
- ABCB6: (potential, p 1.89e-4)
- UBE2R2: (validated, p 3.00e-4)
- G6PD: (validated, p 4.52e-5)
- NGDN: (potential, p 6.21e-6)
- CDK14: (potential, p 3.89e-6)
- CPSF4: (validated, p 2.69e-6)
- SNF8: (validated, p 2.80e-6)
- CLPTM1L: (validated, p 7.01e-4)
- EXOSC5: (potential, p 4.63e-5)
- SMPD4: (validated, p 2.58e-4)
- MRPL53 (mitochondrial ribosomal protein L53): (potential, p 5.80e-5)
- RBBP8: (potential, p 3.47e-4)
- MTDH: (potential, p 9.24e-4)
- URB1: (potential, p 6.39e-4)
- CLIC1: (validated, p 9.71e-6)
- MAPK3: (validated, p 3.39e-4)
- WRNIP1: (validated, p 3.85e-4)
- RPL39: (potential, p 2.44e-4)
- UHRF1 (ubiquitin like with PHD and ring finger domains 1): (validated, p 9.65e-5)
- LYPD6: (potential, p 3.37e-4)
- RAD51: (validated, p 5.09e-8)
- YWHAQ: (validated, p 6.34e-7)
- HDLBP: (validated, p 9.63e-4)
- RPSA: (potential, p 2.27e-10)
- MYL6B: (validated, p 7.76e-7)
- HMGB1: (potential, p 2.07e-5)
- RPUSD4: (validated, p 3.31e-5)
- TAF12: (validated, p 1.79e-4)
- STARD3: (potential, p 3.13e-4)
- COPE (coat protein complex I subunit epsilon): (potential, p 3.85e-4)
- RPTOR (regulatory associated protein of MTOR complex 1): (potential, p 5.60e-4)
- ZNF367: (potential, p 1.82e-4)
- TMEM106C: (validated, p 5.94e-6)
- SYNGR2: (potential, p 6.58e-6)
- BAG2: (validated, p 5.22e-6)
- PEX10: (potential, p 4.98e-5)
- FBXO45: (validated, p 4.25e-5)
- MND1: (validated, p 2.39e-4)
- PPP1R7: (validated, p 2.01e-4)
- PIGU: (validated, p 3.51e-6)
- MKI67: (validated, p 6.56e-7)
- DHCR7: (potential, p 3.23e-4)
- CISD3: (validated, p 4.97e-6)
- RPS7: (validated, p 1.46e-8)
- MRPS15: (validated, p 1.95e-4)
- PQBP1: (potential, p 8.26e-4)
- RPL32: (validated, p 1.62e-4)
- CIB1: (potential, p 5.34e-4)
- DNAJC9: (validated, p 4.33e-4)
- PPP1R8: (validated, p 1.61e-4)
- DIABLO (diablo IAP-binding mitochondrial protein): (validated, p 3.81e-6)
- CCDC137 (coiled-coil domain containing 137): (validated, p 4.55e-4)
- SAE1: (validated, p 7.57e-5)
- KLHL13 (kelch like family member 13): (potential, p 5.32e-4)
- CCDC167: (validated, p 6.01e-5)
- POLR3K: (potential, p 5.18e-5)
- SLC6A8: (potential, p 8.16e-4)
- PHB2: (potential, p 2.25e-8)
- NEIL3: (validated, p 2.36e-4)
- GAPDH: (validated, p 8.80e-10)
- KIF14: (potential, p 6.04e-4)
- ZDHHC18: (validated, p 7.98e-7)
- CTU2: (validated, p 8.12e-4)
- COX5A: (potential, p 9.41e-7)
- FKBP4: (validated, p 4.18e-5)
- ARHGAP11A: (potential, p 1.58e-5)
- GUCY2C: (validated, p 9.46e-6)
- SYT1: (potential, p 7.64e-4)
- RHOC: (validated, p 8.90e-4)
- HDAC2: (validated, p 7.88e-5)
- U2AF1 (U2 small nuclear RNA auxiliary factor 1): (potential, p 3.83e-5)
- IMPDH2: (validated, p 4.15e-4)
- PRMT6 (protein arginine methyltransferase 6): (validated, p 8.09e-4)
- FARSB: (validated, p 8.30e-9)
- DLGAP5: (validated, p 9.30e-9)
- EIF4B: (potential, p 2.67e-4)
- MFSD11: (potential, p 1.20e-4)
- METTL2A: (potential, p 6.12e-6)
- PIF1 (PIF1 5'-to-3' DNA helicase): (validated, p 4.70e-6)
- TPI1: (validated, p 7.83e-11)
- MRPS12: (potential, p 3.55e-5)
- AURKB: (validated, p 1.20e-8)
- VIL1: (potential, p 4.14e-4)
- MAPK1: (potential, p 5.21e-4)
- XRCC5: (validated, p 2.95e-4)
- PRADC1: (potential, p 1.66e-4)
- CENPL (centromere protein L): (validated, p 4.95e-6)
- FARSA: (potential, p 1.80e-5)
- PTGES3: (validated, p 6.54e-7)
- SLC10A3: (potential, p 5.41e-4)
- MMP12: (validated, p 5.37e-4)
- KCMF1: (validated, p 9.21e-5)
- ANP32A: (potential, p 9.66e-5)
- TSFM: (potential, p 4.00e-4)
- POLD2: (validated, p 1.15e-5)
- IMPA2: (potential, p 1.78e-5)
- MRPL13: (potential, p 2.30e-4)
- BUB1B: (validated, p 4.00e-8)
- PRKCA (protein kinase C alpha): (potential, p 5.02e-4)
- NCBP2: (validated, p 2.75e-4)
- STK25: (validated, p 8.33e-4)
- UBE2Z: (validated, p 5.41e-4)
- RMI1: (validated, p 6.33e-4)
- PGLS: (potential, p 2.88e-4)
- RPL14: (potential, p 1.36e-5)
- BLMH: (validated, p 4.49e-4)
- GAR1: (validated, p 3.31e-4)
- SLC35A2: (validated, p 1.74e-4)
- TRIM28: (validated, p 5.28e-5)
- MLX: (potential, p 4.81e-6)
- WDSUB1: (potential, p 9.53e-4)
- NDUFA8: (potential, p 1.94e-4)
- LRPPRC: (validated, p 1.47e-5)
- SAP30: (validated, p 3.03e-4)
- RPE: (validated, p 7.43e-4)
- PNCK: (validated, p 6.65e-6)
- XTBD1: (validated, p 2.82e-5)
- NHERF1: (validated, p 1.30e-8)
- PRKCSH: (potential, p 2.39e-4)
- THAP4: (potential, p 5.66e-5)
- EFCAB3: (potential, p 5.99e-4)
- RNF8: (validated, p 1.97e-4)
- POLR2E: (potential, p 5.86e-5)
- UBIAD1: (validated, p 3.22e-7)
- PEG10: (potential, p 2.59e-4)
- HMMR: (validated, p 2.90e-10)
- MZT2B: (validated, p 2.05e-4)
- CDT1 (chromatin licensing and DNA replication factor 1): (validated, p 2.15e-10)
- SEC13: (validated, p 3.19e-5)
- UBAC1: (potential, p 5.08e-4)
- CWC27: (validated, p 1.69e-4)
- CDK1: (validated, p 4.81e-7)
- DDX11: (validated, p 9.08e-4)
- KDELR2: (potential, p 1.41e-4)
- DNAJC7 (DnaJ heat shock protein family (Hsp40) member C7): (validated, p 7.32e-5)
- ADSL: (validated, p 9.84e-8)
- CDCA8: (validated, p 1.90e-8)
- ALG1: (potential, p 6.92e-4)
- SFN: (validated, p 1.28e-6)
- AKR1C3 (aldo-keto reductase family 1 member C3): (validated, p 2.51e-7)
- LPCAT2: (validated, p 6.64e-4)
- UBE2S (ubiquitin conjugating enzyme E2 S): (validated, p 1.27e-6)
- POP7: (validated, p 3.02e-5)
- CEP55: (validated, p 4.22e-5)
- UBE2T: (validated, p 4.68e-8)
- GTF2F2: (potential, p 2.05e-4)
- TFF1: (potential, p 8.84e-4)
- ATP6AP1: (potential, p 2.93e-4)
- BUB1: (validated, p 5.06e-7)
- SLC39A7: (potential, p 1.02e-4)
- GLA: (validated, p 3.84e-4)
- ATIC: (validated, p 1.55e-8)
- SSRP1: (validated, p 8.30e-5)
- MTRFR (mitochondrial translation release factor in rescue): (validated, p 7.97e-4)
- CHMP2B: (potential, p 5.10e-4)
- RPS15: (validated, p 9.67e-5)
- SSR3: (validated, p 1.13e-4)
- NDUFB5 (NADH:ubiquinone oxidoreductase subunit B5): (potential, p 5.86e-5)
- WDR76: (validated, p 1.03e-4)
- PTRHD1: (potential, p 6.05e-4)
- CENPB (centromere protein B): (validated, p 4.80e-4)
- SGMS1: (potential, p 7.66e-4)
- PARK7 (Parkinsonism associated deglycase): (potential, p 1.77e-4)
- WDR77: (validated, p 2.35e-7)
- RRAGD: (potential, p 2.06e-4)
- RPLP0: (validated, p 6.02e-6)
- TMEM97: (potential, p 3.22e-5)
- ITPA: (validated, p 6.03e-5)
- AAMP: (validated, p 9.15e-8)
- BSG: (validated, p 8.85e-5)
- RPL35: (validated, p 1.06e-5)
- LCORL: (validated, p 2.97e-4)
- GNB2 (G protein subunit beta 2): (potential, p 1.71e-5)
- CHRAC1: (validated, p 8.03e-4)
- SNX7: (validated, p 2.56e-6)
- LYAR: (validated, p 2.45e-6)
- RPRD1A: (validated, p 2.27e-4)
- GRWD1 (glutamate rich WD repeat containing 1): (potential, p 4.67e-4)
- SLC1A4: (validated, p 3.00e-5)
- TOMM22: (validated, p 4.46e-7)
- PCDH1: (validated, p 7.57e-4)
- UBAC2: (potential, p 7.31e-5)
- ASF1B (anti-silencing function 1B histone chaperone): (validated, p 3.06e-9)
- NPC1: (validated, p 6.88e-5)
- B4GALNT2: (potential, p 8.85e-5)
- PTRH2: (validated, p 1.38e-4)
- DCBLD2: (potential, p 1.02e-4)
- NPM1: (validated, p 3.24e-5)
- SMAD2: (validated, p 2.25e-4)
- CCNB1: (validated, p 9.80e-9)
- WDR4: (validated, p 3.69e-5)
- RFWD3: (potential, p 3.90e-4)
- LRR1: (potential, p 6.87e-7)
- AURKA: (validated, p 1.47e-9)
- NKIRAS2: (validated, p 2.29e-4)
- PUS1: (validated, p 7.52e-4)
- PLOD1: (validated, p 2.98e-5)
- NACA: (validated, p 1.04e-5)
- NAT9: (validated, p 9.44e-4)
- TUBA1B: (validated, p 4.90e-5)
- PAK6: (potential, p 1.13e-6)
- EIF2S2: (validated, p 8.33e-5)
- PET117 (PET117 cytochrome c oxidase chaperone): (validated, p 2.68e-4)
- HJURP: (validated, p 1.14e-9)
- AP1M1: (potential, p 9.66e-6)
- AP2S1: (validated, p 1.02e-5)
- DDX1: (validated, p 5.15e-6)
- UBE2C: (validated, p 1.88e-8)
- SFPQ: (validated, p 2.95e-4)
- EEF1B2: (validated, p 1.29e-5)
- PKN1: (potential, p 2.70e-5)
- ARL1 (ARF like GTPase 1): (validated, p 8.16e-4)
- UCHL3: (potential, p 8.45e-4)
- TXN: (potential, p 2.88e-4)
- RPL35A: (validated, p 1.09e-7)
- PPP4C (protein phosphatase 4 catalytic subunit): (validated, p 4.12e-4)
- BOD1: (validated, p 4.09e-5)
- FBXO5: (validated, p 2.17e-6)
- BUD31: (validated, p 9.02e-4)
- NEDD8: (potential, p 2.01e-4)
- NOP56: (validated, p 5.96e-6)
- FANCE: (validated, p 1.44e-4)
- YKT6: (validated, p 8.35e-5)
- B3GALT6: (validated, p 1.61e-4)
- CPAP: (potential, p 9.24e-5)
- PRMT1: (validated, p 1.90e-4)
- RPS12: (validated, p 2.95e-4)
- RPS25: (potential, p 8.08e-4)
- CENPQ: (validated, p 6.25e-5)
- SLC25A35: (validated, p 8.90e-4)
- MIX23: (validated, p 1.89e-4)
- ANAPC11: (potential, p 2.98e-9)
- AMD1: (validated, p 6.40e-5)
- HTRA2: (validated, p 3.97e-7)
- MMS22L: (potential, p 3.40e-4)
- RAB11FIP4: (potential, p 6.29e-5)
- GTPBP4: (validated, p 5.01e-6)
- ENO1: (validated, p 1.25e-8)
- LRP11: (validated, p 3.11e-4)
- RECQL4: (validated, p 3.81e-6)
- BCL7C: (potential, p 9.61e-4)
- FOXK1: (validated, p 3.43e-4)
- GNAI3: (validated, p 3.93e-4)
- RBM17: (validated, p 2.12e-4)
- IL1R2: (potential, p 2.25e-5)
- SARNP: (potential, p 1.24e-5)
- INCENP: (validated, p 2.27e-4)
- DGUOK: (validated, p 2.03e-4)
- IKBIP: (validated, p 3.20e-4)
- SRPRB: (validated, p 5.98e-6)
- ITGB1BP1: (validated, p 1.48e-6)
- DCLRE1B (DNA cross-link repair 1B): (validated, p 5.41e-4)
- NDUFA9: (potential, p 1.03e-4)
- KIF20B: (potential, p 8.47e-4)
- TFAP4: (validated, p 9.78e-4)
- CENPI: (validated, p 7.44e-6)
- YWHAG: (potential, p 3.06e-5)
- SF3A2: (validated, p 4.25e-5)
- TADA3: (validated, p 2.47e-5)
- HSF2: (validated, p 1.74e-4)
- RAN: (validated, p 3.56e-8)
- SCAMP2: (potential, p 4.44e-4)
- SDF2: (validated, p 5.88e-4)
- MAD2L1BP: (potential, p 5.61e-5)
- ALDOA: (validated, p 7.80e-6)
- MRPL38: (potential, p 4.91e-4)
- NDRG1: (potential, p 1.79e-7)
- RPL17: (validated, p 3.38e-7)
- GTSE1: (validated, p 1.20e-5)
- ACTL6A: (validated, p 8.97e-5)
- ATG10: (potential, p 8.12e-4)
- FUS: (potential, p 7.37e-4)
- SLC25A19: (validated, p 2.62e-6)
- TLK2: (potential, p 7.30e-5)
- TONSL: (validated, p 1.50e-5)
- ATAD3A: (validated, p 3.92e-8)
- MTX2: (potential, p 5.09e-6)
- TIMM17B: (potential, p 4.39e-5)
- POLR2G: (validated, p 3.15e-4)
- UBAP2: (validated, p 1.66e-4)
- YIF1A: (validated, p 1.23e-4)
- ATP6V0C: (potential, p 6.74e-4)
- RCCD1: (potential, p 2.26e-4)
- CKMT1A: (potential, p 8.42e-4)
- BAG6 (BAG cochaperone 6): (potential, p 6.64e-4)
- MEP1A: (potential, p 3.61e-7)
- SMOX: (validated, p 2.26e-4)
- AFG3L2: (potential, p 6.75e-6)
- TMEM18: (potential, p 8.40e-4)
- CIT (citron rho-interacting serine/threonine kinase): (potential, p 1.29e-5)
- PA2G4: (validated, p 1.50e-6)
- NDC80: (validated, p 2.19e-8)
- RFC4: (validated, p 8.96e-7)
- SNX8: (validated, p 2.40e-4)
- RPL11: (potential, p 2.14e-6)
- RPL23A: (validated, p 3.60e-6)
- RPL26L1: (validated, p 6.11e-4)
- SLC2A1: (validated, p 9.77e-4)
- CENPH: (validated, p 1.19e-5)
- TACC3: (validated, p 3.08e-6)
- PCGF2: (potential, p 3.60e-5)
- MESP1: (potential, p 1.71e-4)
- BRCA1: (validated, p 3.09e-5)
- LAPTM4B (lysosomal protein transmembrane 4 beta): (validated, p 2.37e-6)
- PLEKHJ1: (potential, p 1.30e-4)
- C1QTNF9B: (potential, p 6.35e-4)
- KIF7: (potential, p 9.05e-5)
- MIS18A: (potential, p 7.19e-4)
- HMGA1: (validated, p 6.28e-7)
- SUMO2: (potential, p 4.91e-4)
- RPL19: (validated, p 1.24e-4)
- CTNNAL1 (catenin alpha like 1): (potential, p 1.57e-6)
- TTK: (validated, p 3.11e-7)
- SMARCD2: (potential, p 1.66e-5)
- ABHD12 (abhydrolase domain containing 12, lysophospholipase): (validated, p 1.20e-4)
- KLHL23: (potential, p 6.17e-4)
- CCT5: (validated, p 6.74e-6)
- SNRPG (small nuclear ribonucleoprotein polypeptide G): (validated, p 2.29e-7)
- CRIPT: (validated, p 4.83e-5)
- PSMA6: (potential, p 5.36e-4)
- VANGL1: (potential, p 2.17e-4)
- RPL18A: (validated, p 1.73e-5)
- SS18L2: (validated, p 2.50e-6)
- MAPKAPK5: (validated, p 1.00e-5)
- MCM6: (validated, p 6.26e-8)
- TMEM214: (potential, p 5.15e-4)
- IQGAP3: (validated, p 4.57e-4)
- GNL3: (validated, p 2.81e-4)
- PDIA3: (potential, p 8.67e-4)
- CCHCR1: (potential, p 4.97e-5)
- CDCA2: (potential, p 1.19e-5)
- GRK6: (validated, p 4.12e-5)
- NCLN: (validated, p 4.71e-5)
- PTPMT1: (validated, p 4.91e-4)
- NOL7: (potential, p 1.60e-6)
- FAM168B (family with sequence similarity 168 member B): (potential, p 8.92e-4)
- POC1A (POC1 centriolar protein A): (validated, p 3.33e-7)
- RPL27: (validated, p 1.23e-6)
- RPS2: (validated, p 2.96e-5)
- RBM24: (potential, p 2.25e-4)
- FUT2: (potential, p 1.46e-4)
- DPH2: (validated, p 5.20e-6)
- VMA12: (validated, p 3.14e-5)
- DDX27: (validated, p 1.17e-4)
- NCAPH2: (validated, p 1.72e-4)
- VAT1: (validated, p 2.06e-5)
- PDZD11: (potential, p 3.00e-4)
- LCTL: (potential, p 1.13e-4)
- NCOA5: (validated, p 3.35e-4)
- ARL6IP4: (potential, p 8.19e-4)
- MCFD2 (multiple coagulation factor deficiency 2, ER cargo receptor complex subunit): (potential, p 5.28e-4)
- STMN1: (validated, p 5.14e-6)
- DAD1 (defender against cell death 1): (validated, p 9.21e-4)
- BTF3L4: (validated, p 9.44e-5)
- LRRC58: (validated, p 6.44e-4)
- CSNK1D: (validated, p 5.43e-4)
- SNRPA1: (validated, p 4.83e-5)
- NUDT16L1: (potential, p 9.91e-5)
- AUP1: (validated, p 7.55e-5)
- PGAM5: (validated, p 4.84e-5)
- RALA (RAS like proto-oncogene A): (validated, p 2.23e-5)
- RPS29: (potential, p 8.67e-4)
- SRSF7: (validated, p 4.85e-4)
- HMGN4: (potential, p 5.92e-4)
- EGLN3: (validated, p 3.69e-4)
- ACOT8: (validated, p 7.03e-5)
- FDFT1: (validated, p 4.87e-4)
- ZCCHC17: (validated, p 2.98e-4)
- MAPK8IP2: (potential, p 2.01e-4)
- TIMM50: (potential, p 9.37e-4)
- HNRNPM: (validated, p 4.27e-4)
- SEH1L: (potential, p 3.22e-5)
- PHC1: (potential, p 2.33e-4)
- WDR62: (validated, p 1.80e-4)
- PTCD1: (validated, p 1.73e-4)
- CBY1: (potential, p 2.93e-4)
- SNRPD1: (validated, p 9.74e-8)
- PFN2: (validated, p 9.46e-4)
- KDELR1: (validated, p 8.06e-6)
- PSMA5: (potential, p 4.81e-4)
- RPL15: (validated, p 1.81e-6)
- DHX30 (DExH-box helicase 30): (validated, p 2.61e-4)
- CAD: (validated, p 1.21e-4)
- TSN: (potential, p 7.26e-4)
- MEMO1: (validated, p 8.13e-5)
- CCDC59: (validated, p 6.09e-4)
- CENPN (centromere protein N): (validated, p 6.07e-4)
- RPS9: (potential, p 1.22e-7)
- RNF41: (potential, p 2.83e-4)
- NONO: (validated, p 2.73e-6)
- FADS1: (potential, p 8.71e-4)
- HMGN2: (validated, p 7.37e-5)
- RPL31: (potential, p 5.88e-5)
- PCNA: (potential, p 4.24e-6)
- DTL: (validated, p 3.93e-5)
- TFRC: (validated, p 4.51e-6)
- MPV17: (validated, p 1.86e-4)
- CDKN3: (validated, p 2.42e-9)
- ECT2 (epithelial cell transforming 2): (validated, p 1.66e-6)
- LSM2: (validated, p 5.16e-8)
- HNRNPU: (validated, p 6.75e-4)
- BAK1: (validated, p 1.68e-5)
- TRPC1 (transient receptor potential cation channel subfamily C member 1): (potential, p 6.02e-4)
- FKBP1A: (validated, p 7.09e-5)
- RPL27A: (validated, p 3.21e-4)
- TMEM237: (validated, p 1.55e-5)
- ACTG1: (validated, p 1.88e-4)
- LCLAT1: (validated, p 7.48e-5)
- IDI2: (potential, p 5.61e-4)
- RNASEH1: (potential, p 6.97e-4)
- GTF3C6: (validated, p 2.79e-4)
- POLE3: (validated, p 2.81e-4)
- SLC35E3 (solute carrier family 35 member E3): (potential, p 2.16e-5)
- MTIF2: (potential, p 1.80e-4)
- TRNP1: (validated, p 7.72e-4)
- COPG2: (potential, p 2.85e-4)
- IMMT: (validated, p 1.10e-6)
- COXFA4: (potential, p 5.00e-4)
- ANAPC13: (validated, p 4.01e-4)
- FLVCR1: (validated, p 1.42e-5)
- SRC: (validated, p 3.05e-5)
- DSCC1: (validated, p 3.97e-6)
- TXNL4A: (validated, p 2.77e-6)
- CDC25A: (validated, p 6.53e-7)
- ZNF296: (potential, p 4.57e-4)
- TIMELESS (timeless circadian regulator): (validated, p 2.71e-4)
- SLC26A2: (potential, p 4.71e-4)
- PLK4: (validated, p 1.10e-4)
- VBP1: (validated, p 7.45e-6)
- RFT1: (validated, p 1.15e-5)
- SLC35D2: (validated, p 4.30e-4)
- RPL4: (potential, p 3.69e-7)
- PLIN3: (validated, p 6.49e-4)
- SLC35B1 (solute carrier family 35 member B1): (potential, p 8.05e-4)
- RRP7A: (validated, p 2.36e-4)
- LLPH: (validated, p 1.50e-4)
- RHBDL2: (potential, p 6.02e-5)
- TMUB1: (potential, p 2.16e-5)
- NUSAP1: (validated, p 1.96e-7)
- SEC61G (SEC61 translocon subunit gamma): (validated, p 1.20e-7)
- RHOA: (validated, p 2.59e-4)
- NHP2: (validated, p 2.09e-6)
- THOC7: (validated, p 5.21e-5)
- C5orf34: (potential, p 1.31e-4)
- DHRS13: (validated, p 3.63e-6)
- UBE2E3: (validated, p 2.55e-5)
- TTLL4: (validated, p 9.09e-4)
- DDIT4: (potential, p 1.52e-4)
- STOX1: (potential, p 1.08e-5)
- NUDT15 (nudix hydrolase 15): (potential, p 4.35e-6)
- MLEC: (potential, p 2.36e-4)
- DCAF13: (validated, p 1.53e-4)
- RPUSD1: (validated, p 6.45e-4)
- CHLSN: (validated, p 6.30e-4)
- TRAIP: (validated, p 9.26e-7)
- MAGOH: (potential, p 2.38e-5)
- SNRPF: (potential, p 3.72e-5)
- MRPL30: (validated, p 3.30e-4)
- SNUPN: (potential, p 6.32e-7)
- FABP6: (validated, p 3.06e-4)
- STIP1: (validated, p 2.35e-4)
- TOMM5: (validated, p 5.06e-5)
- NME6: (validated, p 1.54e-4)
- PAQR4: (potential, p 7.77e-5)
- FEN1: (validated, p 3.71e-8)
- TUBA1C: (validated, p 3.45e-6)
- KLC3: (potential, p 5.62e-4)
- CDCA5: (validated, p 5.37e-9)
- SLC25A3: (potential, p 9.79e-7)
- SSBP1 (single stranded DNA binding protein 1): (validated, p 3.78e-5)
- HNRNPK: (validated, p 4.16e-4)
- ENY2: (potential, p 2.20e-4)
- CDC26: (potential, p 7.96e-4)
- NDUFB3: (validated, p 5.50e-7)
- VOPP1: (validated, p 5.72e-5)
- LTBR: (validated, p 7.68e-4)
- ASPM: (potential, p 1.53e-5)
- EIF4H: (potential, p 1.80e-5)
- CENPM: (validated, p 6.01e-8)
- TBC1D7: (validated, p 3.13e-4)
- IHH: (potential, p 6.24e-5)
- TOP2A: (validated, p 5.19e-7)
- SF3B5: (validated, p 4.50e-6)
- HRAS: (validated, p 3.48e-4)
- TIMM44: (validated, p 9.10e-4)
- PIH1D1: (potential, p 1.50e-4)
- SSB: (validated, p 1.19e-4)
- STAMBP: (potential, p 3.43e-4)
- NFKBIL1 (NFKB inhibitor like 1): (potential, p 2.56e-4)
- DNAJC8: (validated, p 8.13e-4)
- PHF13: (validated, p 2.60e-4)
- AP1M2: (validated, p 1.18e-4)
- NAP1L4: (potential, p 5.65e-4)
- HOMER1: (potential, p 3.86e-4)
- MAGEF1: (validated, p 8.55e-5)
- FASTKD4: (validated, p 1.22e-6)
- FOXJ1: (validated, p 1.87e-4)
- GPN1: (validated, p 9.90e-4)
- ERI3: (validated, p 4.94e-5)
- MRPL47: (validated, p 7.41e-4)
- CCDC73: (potential, p 2.49e-4)
- UPK3A: (potential, p 5.72e-4)
- UNC50 (unc-50 inner nuclear membrane RNA binding protein): (validated, p 4.90e-4)

Gene class: Unfavorable prognostic genes in Liver Hepatocellular Carcinoma (validation)
